microRNA set: negative regulation of intrinsic apoptotic signaling pathway (GO:2001243)
Species: Homo sapiens
Database: miEAA, GO Annotations mature

microRNAs (3):
- hsa-miR-132-3p
- hsa-miR-17-5p
- hsa-miR-132-5p
